microRNA set: 17299599
Species: Arabidopsis thaliana
Database: miEAA, miRBase Pubmed precursor

microRNAs (43):
- ath-MIR859
- ath-MIR853
- ath-MIR774a
- ath-MIR780
- ath-MIR866
- ath-MIR842
- ath-MIR864
- ath-MIR771
- ath-MIR779
- ath-MIR863
- ath-MIR825
- ath-MIR844
- ath-MIR776
- ath-MIR827
- ath-MIR862
- ath-MIR852
- ath-MIR830
- ath-MIR781a
- ath-MIR857
- ath-MIR865
- ath-MIR870
- ath-MIR829
- ath-MIR861
- ath-MIR778
- ath-MIR858a
- ath-MIR823
- ath-MIR833a
- ath-MIR840
- ath-MIR869
- ath-MIR843
- ath-MIR846
- ath-MIR867
- ath-MIR856
- ath-MIR845a
- ath-MIR824
- ath-MIR851
- ath-MIR868
- ath-MIR777
- ath-MIR773a
- ath-MIR472
- ath-MIR775
- ath-MIR845b
- ath-MIR860
